# GO0016558 protein import into peroxisome matrix

Organism: Homo sapiens
Source: miEAA, miRWalk GO mature

microRNAs (11):
hsa-miR-615-3p, hsa-miR-22-3p, hsa-miR-489-3p, hsa-miR-23a-3p, hsa-miR-221-3p, hsa-let-7a-5p, hsa-miR-27a-3p, hsa-miR-25-3p, hsa-miR-26b-5p, hsa-miR-124-3p, hsa-miR-16-5p
